Organism: Homo sapiens
Source: DisGeNET, all sources
Class: Disease or Syndrome

Score 0.1 to 0.3 (5):
CYP11A1 HSD17B4 NPC1 RIT1 NPC2

Score below 0.1, mostly text-mined (1):
- AFP (alpha fetoprotein)

Disease: Fetal ascites
UMLS: C1285291
